Organism: Drosophila melanogaster
Source: Alliance of Genome Resources disease annotations
Evidence codes: IEA electronic annotation

Associated genes (1):
- Pcd (pterin-4a-carbinolamine dehydratase): implicated via orthology, IEA based on PCBD1 (Hsa)

Disease: BH4-deficient hyperphenylalaninemia D
A tetrahydrobiopterin (BH4)-deficient hyperphenylalaninemia that is characterized by mild transient hyperphenylalaninemia often detected by newborn screening and that has material basis in homozygous or compound heterozygous mutation in the PCBD gene, which encodes an enzyme involved in the salvage pathway for BH4, on chromosome 10q22.
Identifier: DOID:0081131
Synonyms: CADH deficiency; HPABH4D; HYPERPHENYLALANINEMIA, TETRAHYDROBIOPTERIN-DEFICIENT, DUE TO PTERIN-4-ALPHA-CARBINOLAMINE DEHYDRATASE DEFICIENCY; Hyperphenylalaninemia with Primapterinuria; PCBD DEFICIENCY; pterin-4 alpha-carbinolamine dehydratase 1 deficiency
Parent terms: is a autosomal recessive disease; is a tetrahydrobiopterin (BH4)-deficient hyperphenylalaninemia; is a phenylketonuria
